enlarged inguinal lymph nodes
Mus musculus (genes given as human orthologs), Harmonizome dataset MPO Gene-Phenotype Associations

increased size of the lymph nodes located in the groin area (Mammalian Phenotype Ontology, MP_0009623)

Link: http://www.informatics.jax.org/searches/Phat.cgi?id=MP:0009623
Set type: phenotype
Association: gene-phenotype associations from phenotyping studies of knockout mice
Measurement: association by various assays depending on phenotype

Genes (7):
CEBPB, GPR132, HR, IRF2, NOS2, PLCD1, PRKCH
